Organism: Homo sapiens
Source: Harmonizome dataset GO Cellular Component Annotations 2015
Set type: cellular component

Genes (63):
- ABLIM1 (actin binding LIM protein 1)
- ABLIM3 (actin binding LIM protein family member 3)
- ACTA1 (actin alpha 1, skeletal muscle)
- ACTN1 (actinin alpha 1)
- ACTN4 (actinin alpha 4)
- CDC42BPA (CDC42 binding protein kinase alpha)
- CDC42BPB (CDC42 binding protein kinase beta)
- CNN2 (calponin 2)
- CORO1B (coronin 1B)
- DAAM1 (dishevelled associated activator of morphogenesis 1)
- DBN1 (drebrin 1)
- ENAH (ENAH actin regulator)
- FBLIM1 (filamin binding LIM protein 1)
- FERMT2 (FERM domain containing kindlin 2)
- FHL3 (four and a half LIM domains 3)
- FHOD1 (formin homology 2 domain containing 1)
- FLNB (filamin B)
- FSCN1 (fascin actin-bundling protein 1)
- HDAC4 (histone deacetylase 4)
- ILK (integrin linked kinase)
- KAT2B (lysine acetyltransferase 2B)
- LCP1 (lymphocyte cytosolic protein 1)
- LIMA1 (LIM domain and actin binding 1)
- LURAP1 (leucine rich adaptor protein 1)
- MICALL2 (MICAL like 2)
- MLPH (melanophilin)
- MST1R (macrophage stimulating 1 receptor)
- MYH10 (myosin heavy chain 10)
- MYH11 (myosin heavy chain 11)
- MYH14 (myosin heavy chain 14)
- MYH6 (myosin heavy chain 6)
- MYH7 (myosin heavy chain 7)
- MYH9 (myosin heavy chain 9)
- MYL12A (myosin light chain 12A)
- MYL12B (myosin light chain 12B)
- MYL9 (myosin light chain 9)
- MYLK (myosin light chain kinase)
- MYO18A (myosin XVIIIA)
- MYO1C (myosin IC)
- MYO5A (myosin VA)
- NEBL (nebulette)
- NOX4 (NADPH oxidase 4)
- PDLIM2 (PDZ and LIM domain 2)
- PDLIM7 (PDZ and LIM domain 7)
- PGM5 (phosphoglucomutase 5)
- PSTPIP1 (proline-serine-threonine phosphatase interacting protein 1)
- PTK2 (protein tyrosine kinase 2)
- PXN (paxillin)
- SEPTIN11 (septin 11)
- SEPTIN12 (septin 12)
- SEPTIN7 (septin 7)
- SEPTIN9 (septin 9)
- SH2B2 (SH2B adaptor protein 2)
- SHROOM4 (shroom family member 4)
- SORBS1 (sorbin and SH3 domain containing 1)
- STX1A (syntaxin 1A)
- SYNPO (synaptopodin)
- TEK (TEK receptor tyrosine kinase)
- TPM1 (tropomyosin 1)
- TPM3 (tropomyosin 3)
- TPM4 (tropomyosin 4)
- VANGL2 (VANGL planar cell polarity protein 2)
- ZYX (zyxin)

Gene list: actomyosin
Any complex of actin, myosin, and accessory proteins. (Gene Ontology, GO_0042641)
Link: http://amigo.geneontology.org/amigo/term/GO:0042641
